Limb dystonia
Homo sapiens, Enrichr library Rare Diseases AutoRIF Gene Lists

Set type: genes associated with a disease
Resource: https://amp.pharm.mssm.edu/geneshot/

Genes (109):
SNCA, RHO, ADCY5, CA2, ATP1A3, CBS, LGI1, LRRK2, SRI, MSC, ABO, ANO3, NPC2, BCR, SUCLA2, PRKRA, SLC19A3, SLC2A1, SLC30A8, COIL, MECP2, ATM, DCAF17, ATP13A2, REN,
HPCA, C3, SNAP25, PRRT2, THAP1, TUBB4A, TOR1B, GAN, CACNA1A, SPR, PDHA1, CA1, NMS, TAF1, FA2H, NKX2-1, FTL, PANK2, VIM, ATP7B, DRD2, C5, CYP2D6, POLE, GCH1,
TOR1AIP2, PALM, CCS, PGD, BAD, NSF, HPRT1, SLC30A10, C7, PRKN, SLC20A2, DDC, TOR1A, GPI, NAV1, SLC6A3, VPS13A, C9orf72, PNKD, TLE5, C2, KMT2B, FUS, OMD, C6,
ATP1A2, BDNF, PTEN, HTT, SCN8A, SGCE, ADM, CTBS, ASL, WDR45, ATCAY, C19orf12, CIZ1, NPC1, DST, CAST, FOS, TBP, SLC39A14, HSPA8, GNAL, HP, SERAC1, CIT, PLA2G6,
GCDH, NUCLEOLIN, PARK7, TRIO, TIMM8A, PINK1, PTS, ARX, MSN
